Relations of Homo sapiens CXorf38 in curated interaction databases, through Pathway Commons

CXorf38 interacts with CDHR3 (IntAct/BioGRID) [PMID 32296183]; DMWD (IntAct) [PMID 32814053]; ENG (IntAct/BioGRID) [PMID 31540324]; ETV6 (BioGRID) [PMID 32296183]; FGFR3 (IntAct) [PMID 32814053]; FOXP1 (BioGRID) [PMID 32296183]; GRN (IntAct) [PMID 32814053]; HTT (IntAct) [PMID 32814053]; KIF1B (IntAct) [PMID 32814053]; MEOX2 (BioGRID) [PMID 32296183]; NFYC (IntAct/BioGRID) [PMID 32296183]; PAX5 (IntAct/BioGRID) [PMID 32296183]; PAX6 (IntAct/BioGRID) [PMID 32296183]; POTEF (BioGRID) [PMID 33961781]; RNF11 (IntAct) [PMID 32814053]; SPRED1 (IntAct) [PMID 32814053]; TRIM67 (BioGRID) [PMID 36215168]; TSC1 (IntAct) [PMID 32814053]; UBQLN1 (IntAct) [PMID 32814053]; WFS1 (IntAct) [PMID 32814053]; ZNF521 (BioGRID) [PMID 32296183].